Set: 18338247-SuppTable3A
Species: Homo sapiens
Database: Enrichr library GeneSigDB
Study: PMID:18338247
Set type: gene signatures transcribed from tables of published papers
Resource: https://pubmed.ncbi.nlm.nih.gov/22110038/

Genes (9):
FNBP1L, PBX1, FCGR3B, AR, PGK1, SHISA2, UQCRC2, AF042090.2, CA12
